# single strand break repair

Organism: Mus musculus
Source: Gene Ontology annotations
Aspect: biological process
Evidence codes: IBA biological aspect of ancestor; IEA electronic annotation; IMP mutant phenotype; ISO sequence orthology; ISS sequence or structural similarity; TAS traceable author statement

The repair of single strand breaks in DNA. Repair of such breaks is mediated by the same enzyme systems as are used in base excision repair.

Genes annotated directly (11):
- Aptx (aprataxin): involved in, IMP PMID:16964241; IBA; IEA; ISO
- Lig4 (ligase IV, DNA, ATP-dependent): involved in, IEA; ISO
- Neil3 (nei like 3 (E. coli)): involved in, IEA; ISO
- Parp1 (poly (ADP-ribose) polymerase family, member 1): involved in, ISS; ISO
- Pnkp (polynucleotide kinase 3'- phosphatase): involved in, IBA
- Smc2 (structural maintenance of chromosomes 2): involved in, TAS PMID:20139420
- Smc4 (structural maintenance of chromosomes 4): involved in, TAS PMID:20139420
- Tdp1 (tyrosyl-DNA phosphodiesterase 1): acts upstream of or within, IMP PMID:17914460; IMP PMID:17948061 | involved in, IEA; ISO
- Tnp1 (transition protein 1): involved in, ISS; ISO
- Trpc2 (transient receptor potential cation channel, subfamily C, member 2): involved in, IEA
- Xrcc1 (X-ray repair complementing 1): involved in, IMP PMID:28002403; IEA; ISO

Genes annotated directly: involved in, ISS; IEA; ISO (4):
- Ercc8 (excision repaiross-complementing rodent repair deficiency, complementation group 8)
- Aplf (aprataxin and PNKP like factor)
- Sirt1 (sirtuin 1)
- Ercc6 (excision repair cross-complementing rodent repair deficiency, complementation group 6)

Identifier: GO:0000012
Parent terms: is a DNA repair
